Organism: Homo sapiens
Source: miEAA, HMDD precursor

microRNAs (27):
hsa-let-7i, hsa-mir-106a, hsa-mir-122, hsa-mir-1246, hsa-mir-126, hsa-mir-143, hsa-mir-144, hsa-mir-145, hsa-mir-146a, hsa-mir-15a, hsa-mir-16-1, hsa-mir-16-2, hsa-mir-18b, hsa-mir-195, hsa-mir-19b-2, hsa-mir-205, hsa-mir-20b, hsa-mir-29a, hsa-mir-31, hsa-mir-323a, hsa-mir-363, hsa-mir-490, hsa-mir-497, hsa-mir-499a, hsa-mir-657,
hsa-mir-92a-2, hsa-mir-96

microRNA set: Squamous Cell Carcinoma, Cerevial
